microRNA set: Eed
Species: Mus musculus
Database: miEAA, TransmiR Transcription factors precursor

microRNAs (2):
- mmu-mir-6546
- mmu-mir-101c
